perisynaptic extracellular matrix
Homo sapiens, Harmonizome dataset GO Cellular Component Annotations 2025

Link: http://amigo.geneontology.org/amigo/term/GO:0098966
Set type: cellular component
Association: gene-cellular component associations from curated gene annotations
Measurement: association by literature curation

Genes (10):
ACAN, BCAN, HAPLN1, HAPLN2, HAPLN3, HAPLN4, NCAN, TNNC1, TNR, VCAN
